underdeveloped hair follicles
Mus musculus (genes given as human orthologs), Harmonizome dataset MPO Gene-Phenotype Associations

arrest of or retarded differentiation of the epidermal invaginations from which the hair shaft develops (Mammalian Phenotype Ontology, MP_0000382)

Link: http://www.informatics.jax.org/searches/Phat.cgi?id=MP:0000382
Set type: phenotype
Association: gene-phenotype associations from phenotyping studies of knockout mice
Measurement: association by various assays depending on phenotype

Genes (16):
MPZL3 ZDHHC21 PPARD AKT1 RUNX2 LEF1 SAV1 PKP3 ITPA RAF1 EDARADD CTSV PRSS8 RYR1 LHX2 FOXN1
